# cerebral cavernous malformation 2

Organism: Xenopus tropicalis
Source: Alliance of Genome Resources disease annotations
Evidence codes: IEA electronic annotation

A cerebral cavernous malformation that has material basis in mutation in the CCM2 gene on chromosome 7p13.

Associated genes (1):
- ccm2 (CCM2 scaffold protein): implicated via orthology, IEA based on CCM2 (Hsa), Ccm2 (Mmu)

Identifier: DOID:0060670
Synonyms: CCM2; CCM2-related condition; CCM2-related disorders; cerebral cavernous malformations 2
Parent terms: is a autosomal dominant disease; is a intellectual disability; is a Familial Cerebral Cavernous Malformation; is a Micrognathism
